Relations of Homo sapiens ROS1 in MSigDB transcription factor motif sets, through Pathway Commons

ROS1 has its expression controlled by DBP; GATA1; MECOM; NR3C1.